Gene set: HIV Transcription Elongation
Species: Homo sapiens
Database: Harmonizome dataset Reactome Pathways 2024
Link: https://reactome.org/PathwayBrowser/#/R-HSA-167169
Set type: pathway
Association: protein-pathway associations from curated pathways
Measurement: association by literature curation

Genes (43):
POLR2C, ELL, GTF2H1, TCEA1, NELFA, POLR2J, POLR2L, POLR2H, CCNT1, SUPT5H, ELOB, POLR2A, NCBP2, POLR2K, GTF2H4, POLR2I, CCNH, POLR2E, NELFB, POLR2D, GTF2F1, ELOC, NCBP1, SUPT4H1, GTF2H2,
SSRP1, ERCC3, SUPT16H, ELOA, POLR2F, ELOA2, CDK7, NELFCD, GTF2H5, NELFE, GTF2H3, CDK9, POLR2G, POLR2B, GTF2F2, MNAT1, ERCC2, CTDP1
